Organism: Homo sapiens
Source: miEAA, miRWalk GO mature

microRNAs (4):
- hsa-miR-30a-5p
- hsa-miR-16-5p
- hsa-miR-26b-5p
- hsa-let-7c-5p

microRNA set: GO0030321 transepithelial chloride transport
